Organism: Homo sapiens
Source: miEAA, miRTarBase mature

microRNAs (138):
hsa-miR-4762-5p, hsa-miR-6769b-3p, hsa-miR-6837-3p, hsa-miR-323a-3p, hsa-miR-412-3p, hsa-miR-3689b-5p, hsa-miR-22-5p, hsa-miR-4723-3p, hsa-miR-4279, hsa-miR-194-5p, hsa-miR-466, hsa-miR-3169, hsa-miR-4794, hsa-miR-1260b, hsa-miR-6505-5p, hsa-miR-24-3p, hsa-miR-3191-5p, hsa-miR-6844, hsa-miR-548m, hsa-miR-5585-5p, hsa-miR-4641, hsa-miR-330-5p, hsa-miR-548ay-3p, hsa-miR-497-5p, hsa-miR-3689a-5p,
hsa-miR-649, hsa-miR-4747-3p, hsa-miR-6822-3p, hsa-miR-6824-3p, hsa-miR-6764-3p, hsa-miR-5008-3p, hsa-miR-4330, hsa-miR-6775-3p, hsa-miR-367-5p, hsa-miR-548as-3p, hsa-miR-760, hsa-miR-7157-3p, hsa-miR-670-5p, hsa-miR-6845-3p, hsa-miR-1910-5p, hsa-miR-7158-3p, hsa-miR-6504-5p, hsa-miR-4789-3p, hsa-miR-2113, hsa-miR-548h-3p, hsa-miR-490-5p, hsa-miR-660-5p, hsa-miR-339-5p, hsa-miR-219b-3p, hsa-miR-206,
hsa-miR-548at-3p, hsa-miR-6727-3p, hsa-miR-6752-3p, hsa-miR-615-3p, hsa-miR-503-5p, hsa-miR-195-5p, hsa-miR-548aa, hsa-miR-370-3p, hsa-miR-548t-3p, hsa-miR-518c-5p, hsa-miR-125b-2-3p, hsa-miR-183-3p, hsa-miR-326, hsa-miR-636, hsa-miR-218-5p, hsa-miR-484, hsa-miR-1296-5p, hsa-miR-3137, hsa-miR-186-5p, hsa-miR-15b-5p, hsa-miR-3613-5p, hsa-miR-96-5p, hsa-miR-6737-3p, hsa-miR-1976, hsa-miR-4643,
hsa-miR-197-3p, hsa-miR-548ap-3p, hsa-miR-4682, hsa-miR-3689e, hsa-miR-4719, hsa-miR-4284, hsa-miR-6799-3p, hsa-miR-4778-3p, hsa-miR-1179, hsa-miR-7111-3p, hsa-miR-548z, hsa-miR-4444, hsa-miR-16-5p, hsa-miR-4524a-5p, hsa-miR-19b-3p, hsa-miR-3689f, hsa-miR-613, hsa-miR-4457, hsa-miR-1229-3p, hsa-miR-4722-3p, hsa-miR-129-5p, hsa-miR-548bb-3p, hsa-miR-221-5p, hsa-miR-4477a, hsa-miR-3064-5p,
hsa-miR-6754-3p, hsa-miR-942-5p, hsa-miR-3674, hsa-miR-8073, hsa-miR-203b-3p, hsa-miR-6893-3p, hsa-miR-6842-3p, hsa-miR-8057, hsa-miR-6868-5p, hsa-miR-25-3p, hsa-miR-8070, hsa-miR-5693, hsa-miR-8077, hsa-miR-219a-2-3p, hsa-miR-3173-5p, hsa-miR-6838-5p, hsa-miR-149-5p, hsa-miR-324-5p, hsa-miR-3183, hsa-miR-513b-5p, hsa-miR-577, hsa-miR-1267, hsa-miR-647, hsa-miR-668-3p, hsa-miR-1-3p,
hsa-miR-6773-3p, hsa-miR-4715-3p, hsa-miR-496, hsa-miR-646, hsa-miR-664a-5p, hsa-miR-4524b-5p, hsa-miR-1291, hsa-miR-30a-5p, hsa-miR-15a-5p, hsa-miR-424-5p, hsa-miR-548d-3p, hsa-miR-548ac, hsa-miR-4452

microRNA set: HNRNPA1
